Organism: Rattus norvegicus
Source: Alliance of Genome Resources disease annotations
Evidence codes: IEA electronic annotation

Associated genes (1):
- Msx1 (msh homeobox 1): implicated via orthology, IEA based on MSX1 (Hsa)

Disease: tooth and nail syndrome
A syndrome that affects the teeth, nails, hair, and/or skin. It is characterized by absence (hypodontia) and/or malformation of certain primary (deciduous) and secondary (permanent) teeth occurring in association with improper development of the nails, particularly the toenails.
Identifier: DOID:6678
Synonyms: dysplasia of nails with hypodontia; ECTD3; ECTODERMAL DYSPLASIA 3, TOOTH/NAIL TYPE; ECTODERMAL DYSPLASIA 3, WITKOP TYPE; hypoplastic enamel-onycholysis-hypohidrosis syndrome; nail dysplasia with hypodontia
Parent terms: is a anodontia; is a syndrome; is a Malformed Nails
